# Leukemia_Calin04_92genes

Organism: Homo sapiens
Source: GeneSigDB
Tissue: Leukemia
Study organism: Human
Platform: miRNA Array
Source paper: PMID 15284443, Table51

Table 5.  Differentially expressed miRNAs in CLLs versus CD5+ cells or CLLs versus MNC (bold) The correlation with fragile sites (FRA) location is as published (1). 
The name of each miRNA is as in miRNA Registry and the disregulation of either active molecule or precursor is specified in the name.
The type of altered expression is presented in the last column. CD5+  CD5-positive B lymphocytes; MNC   mononuclear blood cells. 

Genes (53):
- MIR138-1 (microRNA 138-1)
- MIR105-1 (microRNA 105-1)
- MIR15B (microRNA 15b)
- MIR154 (microRNA 154)
- MIR19A (microRNA 19a)
- MIR21 (microRNA 21)
- MIR130A (microRNA 130a)
- MIR24-2 (microRNA 24-2)
- MIR140 (microRNA 140)
- MIR204 (microRNA 204)
- MIR184 (microRNA 184)
- MIR23A (microRNA 23a)
- MIR141 (microRNA 141)
- MIR188 (microRNA 188)
- MIR96 (microRNA 96)
- MIR192 (microRNA 192)
- MIR134 (microRNA 134)
- MIR200A (microRNA 200a)
- MIR183 (microRNA 183)
- MIR191 (microRNA 191)
- MIR27B (microRNA 27b)
- MIR181C (microRNA 181c)
- MIR30A (microRNA 30a)
- MIR190A (microRNA 190a)
- MIR221 (microRNA 221)
- MIR206 (microRNA 206)
- MIR210 (microRNA 210)
- MIRLET7F1 (microRNA let-7f-1)
- MIR24-1 (microRNA 24-1)
- MIR197 (microRNA 197)
- MIR136 (microRNA 136)
- MIR152 (microRNA 152)
- MIRLET7A2 (microRNA let-7a-2)
- MIR9-2 (microRNA 9-2)
- MIR182 (microRNA 182)
- MIR20A (microRNA 20a)
- MIR212 (microRNA 212)
- MIR10A (microRNA 10a)
- MIR10B (microRNA 10b)
- MIR30D (microRNA 30d)
- MIR103A1 (microRNA 103a-1)
- MIR217 (microRNA 217)
- MIR137 (microRNA 137)
- MIR22 (microRNA 22)
- MIR223 (microRNA 223)
- MIR132 (microRNA 132)
- MIR107 (microRNA 107)
- MIR25 (microRNA 25)
- MIR142 (microRNA 142)
- MIR145 (microRNA 145)
- MIR29C (microRNA 29c)
- MIR155 (microRNA 155)
- MIR17 (microRNA 17)
